Organism: Homo sapiens
Source: TransmiR v3, ChIP-seq

Level 1: binding at a predicted promoter (213):
hsa-let-7a-3, hsa-let-7b, hsa-mir-101-1, hsa-mir-10393, hsa-mir-10394, hsa-mir-10396a, hsa-mir-10396b, hsa-mir-10397, hsa-mir-10399, hsa-mir-10401, hsa-mir-106b, hsa-mir-10a, hsa-mir-11401, hsa-mir-1180, hsa-mir-1183, hsa-mir-1184-1, hsa-mir-12114, hsa-mir-12119, hsa-mir-12122, hsa-mir-12125, hsa-mir-12127, hsa-mir-12128, hsa-mir-12130, hsa-mir-12133, hsa-mir-12136,
hsa-mir-1225, hsa-mir-1233-1, hsa-mir-1234, hsa-mir-1252, hsa-mir-1255a, hsa-mir-1258, hsa-mir-1271, hsa-mir-128-1, hsa-mir-1284, hsa-mir-129-2, hsa-mir-1302-10, hsa-mir-1302-2, hsa-mir-1302-3, hsa-mir-1302-9, hsa-mir-130a, hsa-mir-141, hsa-mir-144, hsa-mir-146b, hsa-mir-1538, hsa-mir-1843, hsa-mir-185, hsa-mir-190a, hsa-mir-197, hsa-mir-200c, hsa-mir-204,
hsa-mir-2052, hsa-mir-21, hsa-mir-211, hsa-mir-219a-1, hsa-mir-23b, hsa-mir-24-1, hsa-mir-2467, hsa-mir-25, hsa-mir-26a-1, hsa-mir-26b, hsa-mir-27b, hsa-mir-29b-2, hsa-mir-29c, hsa-mir-3117, hsa-mir-3124, hsa-mir-3134, hsa-mir-3135a, hsa-mir-3171, hsa-mir-3174, hsa-mir-3180-1, hsa-mir-3180-2, hsa-mir-3180-3, hsa-mir-3180-5, hsa-mir-3184, hsa-mir-3195,
hsa-mir-3198-2, hsa-mir-3199-1, hsa-mir-3200, hsa-mir-3202-1, hsa-mir-3202-2, hsa-mir-320e, hsa-mir-339, hsa-mir-33b, hsa-mir-3605, hsa-mir-3619, hsa-mir-3648-1, hsa-mir-3648-2, hsa-mir-3650, hsa-mir-3652, hsa-mir-365b, hsa-mir-3661, hsa-mir-3665, hsa-mir-3671, hsa-mir-3678, hsa-mir-3680-2, hsa-mir-3692, hsa-mir-3913-1, hsa-mir-3913-2, hsa-mir-3921, hsa-mir-4280,
hsa-mir-4287, hsa-mir-4296, hsa-mir-4440, hsa-mir-4441, hsa-mir-4442, hsa-mir-4484, hsa-mir-4496, hsa-mir-4508, hsa-mir-4514, hsa-mir-4519, hsa-mir-451a, hsa-mir-4521, hsa-mir-4522, hsa-mir-4638, hsa-mir-4639, hsa-mir-4645, hsa-mir-4659b, hsa-mir-4660, hsa-mir-4666a, hsa-mir-4667, hsa-mir-4672, hsa-mir-4678, hsa-mir-4712, hsa-mir-4713, hsa-mir-4716,
hsa-mir-4725, hsa-mir-4728, hsa-mir-4732, hsa-mir-4737, hsa-mir-4740, hsa-mir-4746, hsa-mir-4754, hsa-mir-4757, hsa-mir-4763, hsa-mir-4767, hsa-mir-4773-2, hsa-mir-4784, hsa-mir-4795, hsa-mir-4796, hsa-mir-4797, hsa-mir-4802, hsa-mir-5004, hsa-mir-5087, hsa-mir-5188, hsa-mir-5194, hsa-mir-548ax, hsa-mir-548b, hsa-mir-548c, hsa-mir-548f-3, hsa-mir-548t,
hsa-mir-548z, hsa-mir-5584, hsa-mir-561, hsa-mir-563, hsa-mir-564, hsa-mir-568, hsa-mir-5684, hsa-mir-5687, hsa-mir-5692c-2, hsa-mir-5693, hsa-mir-5696, hsa-mir-5698, hsa-mir-5703, hsa-mir-579, hsa-mir-607, hsa-mir-6073, hsa-mir-6077, hsa-mir-6081, hsa-mir-6090, hsa-mir-612, hsa-mir-6131, hsa-mir-6132, hsa-mir-616, hsa-mir-639, hsa-mir-6506,
hsa-mir-651, hsa-mir-6511a-2, hsa-mir-6513, hsa-mir-6516, hsa-mir-663a, hsa-mir-670, hsa-mir-6724-1, hsa-mir-6724-2, hsa-mir-6724-3, hsa-mir-6724-4, hsa-mir-6734, hsa-mir-6770-2, hsa-mir-6773, hsa-mir-6777, hsa-mir-6784, hsa-mir-6796, hsa-mir-6800, hsa-mir-6810, hsa-mir-6825, hsa-mir-6842, hsa-mir-6859-2, hsa-mir-6861, hsa-mir-6883, hsa-mir-7112, hsa-mir-760,
hsa-mir-7846, hsa-mir-7852, hsa-mir-7976, hsa-mir-8065, hsa-mir-8066, hsa-mir-8072, hsa-mir-8075, hsa-mir-8076, hsa-mir-887, hsa-mir-92b, hsa-mir-93, hsa-mir-942, hsa-mir-9903

Level 2: binding at a promoter supported by high-throughput data (405):
hsa-mir-6840 hsa-mir-624 hsa-mir-6747 hsa-mir-6859-3 hsa-mir-4326 hsa-mir-4655 hsa-mir-4469 hsa-mir-2110 hsa-mir-4777 hsa-mir-623 hsa-mir-8055 hsa-mir-7974 hsa-mir-5192 hsa-mir-92a-1 hsa-mir-378j hsa-mir-4804 hsa-mir-8485 hsa-mir-1307 hsa-mir-3162 hsa-mir-7851 hsa-mir-4651 hsa-mir-6769a hsa-mir-6729 hsa-mir-939 hsa-mir-1296
hsa-mir-4730 hsa-mir-6801 hsa-mir-320a hsa-mir-4467 hsa-mir-6816 hsa-mir-5581 hsa-mir-576 hsa-mir-4735 hsa-mir-7-1 hsa-mir-3140 hsa-mir-3942 hsa-mir-4774 hsa-let-7i hsa-mir-3653 hsa-mir-555 hsa-mir-4765 hsa-mir-5582 hsa-mir-6084 hsa-mir-6741 hsa-mir-1914 hsa-let-7f-1 hsa-mir-641 hsa-mir-5001 hsa-mir-550a-2 hsa-mir-6125
hsa-mir-5706 hsa-mir-1293 hsa-mir-320b-2 hsa-mir-8077 hsa-mir-4745 hsa-mir-1302-4 hsa-mir-6776 hsa-mir-4753 hsa-mir-4761 hsa-mir-1285-1 hsa-mir-4706 hsa-mir-3181 hsa-mir-1273d hsa-mir-632 hsa-mir-659 hsa-mir-1539 hsa-mir-20a hsa-mir-4771-2 hsa-mir-6866 hsa-mir-3607 hsa-mir-6775 hsa-mir-2909 hsa-mir-6783 hsa-mir-2277 hsa-mir-593
hsa-mir-588 hsa-mir-4438 hsa-mir-4677 hsa-mir-4999 hsa-mir-6512 hsa-mir-6726 hsa-mir-4295 hsa-mir-940 hsa-mir-3192 hsa-mir-4687 hsa-mir-6822 hsa-mir-7161 hsa-mir-4459 hsa-mir-6824 hsa-mir-6789 hsa-mir-636 hsa-mir-3656 hsa-mir-6803 hsa-mir-4657 hsa-mir-4800 hsa-mir-6770-3 hsa-mir-1289-1 hsa-mir-6806 hsa-mir-30b hsa-mir-6727
hsa-mir-548ar hsa-mir-4685 hsa-mir-4741 hsa-mir-562 hsa-mir-423 hsa-mir-644a hsa-mir-6730 hsa-mir-2276 hsa-mir-5091 hsa-let-7a-1 hsa-mir-3909 hsa-mir-4632 hsa-mir-96 hsa-mir-491 hsa-mir-6862-2 hsa-mir-182 hsa-mir-1322 hsa-mir-6778 hsa-mir-3199-2 hsa-mir-6501 hsa-mir-18a hsa-mir-877 hsa-mir-6751 hsa-mir-6804 hsa-mir-191
hsa-mir-1281 hsa-mir-6873 hsa-mir-6857 hsa-mir-761 hsa-mir-6849 hsa-mir-3657 hsa-mir-4259 hsa-mir-4315-1 hsa-mir-6862-1 hsa-mir-4292 hsa-mir-6889 hsa-mir-1256 hsa-mir-3680-1 hsa-mir-6719 hsa-mir-4633 hsa-mir-3609 hsa-mir-361 hsa-mir-4786 hsa-mir-933 hsa-mir-6766 hsa-mir-6874 hsa-mir-29a hsa-mir-1288 hsa-mir-3128 hsa-mir-6509
hsa-mir-486-1 hsa-mir-4422 hsa-mir-186 hsa-mir-301a hsa-mir-130b hsa-mir-1294 hsa-mir-586 hsa-mir-6781 hsa-mir-499a hsa-mir-3662 hsa-mir-30c-1 hsa-mir-558 hsa-mir-4498 hsa-mir-4517 hsa-mir-1254-1 hsa-mir-4775 hsa-mir-340 hsa-mir-3165 hsa-mir-553 hsa-mir-6798 hsa-mir-29b-1 hsa-mir-6786 hsa-mir-6515 hsa-mir-4306 hsa-mir-4663
hsa-mir-6735 hsa-mir-6832 hsa-mir-5006 hsa-mir-6511b-1 hsa-mir-611 hsa-mir-6853 hsa-mir-6812 hsa-mir-103a-1 hsa-mir-6740 hsa-mir-626 hsa-mir-7111 hsa-mir-6750 hsa-mir-7109 hsa-mir-1825 hsa-mir-4644 hsa-mir-3115 hsa-mir-3691 hsa-mir-4781 hsa-mir-6505 hsa-mir-4444-1 hsa-mir-4690 hsa-mir-640 hsa-mir-3150a hsa-mir-6770-1 hsa-mir-6758
hsa-mir-4707 hsa-mir-3654 hsa-mir-1227 hsa-mir-3684 hsa-mir-6749 hsa-mir-4485 hsa-mir-1306 hsa-mir-590 hsa-mir-4315-2 hsa-mir-618 hsa-mir-4749 hsa-mir-4458 hsa-mir-6133 hsa-mir-550a-3 hsa-mir-4511 hsa-mir-548e hsa-mir-4744 hsa-mir-744 hsa-mir-6852 hsa-mir-1255b-2 hsa-mir-3153 hsa-mir-3160-1 hsa-mir-5585 hsa-mir-4799 hsa-mir-17
hsa-mir-6837 hsa-mir-6856 hsa-mir-5009 hsa-mir-4723 hsa-mir-1267 hsa-mir-3618 hsa-mir-4676 hsa-mir-6885 hsa-mir-3121 hsa-mir-1273c hsa-mir-4448 hsa-mir-16-2 hsa-mir-1303 hsa-mir-6850 hsa-mir-6508 hsa-mir-6791 hsa-mir-1291 hsa-mir-591 hsa-mir-4281 hsa-mir-548o-2 hsa-mir-548a-3 hsa-mir-6780b hsa-mir-4700 hsa-mir-5094 hsa-mir-6514
hsa-mir-4695 hsa-mir-3916 hsa-mir-6767 hsa-mir-589 hsa-mir-1238 hsa-mir-4658 hsa-mir-3936 hsa-mir-4721 hsa-mir-6511a-1 hsa-mir-6748 hsa-mir-140 hsa-mir-3651 hsa-mir-550a-1 hsa-mir-6879 hsa-mir-4263 hsa-mir-6070 hsa-mir-580 hsa-mir-15b hsa-mir-4750 hsa-mir-4659a hsa-mir-765 hsa-mir-4449 hsa-mir-183 hsa-mir-4738 hsa-mir-3177
hsa-mir-3139 hsa-mir-4742 hsa-mir-3122 hsa-mir-625 hsa-mir-1181 hsa-mir-5690 hsa-mir-6733 hsa-mir-1292 hsa-mir-19b-1 hsa-mir-1248 hsa-mir-30d hsa-mir-4691 hsa-mir-4782 hsa-mir-101-2 hsa-mir-1278 hsa-mir-6844 hsa-mir-6818 hsa-mir-6743 hsa-mir-7113 hsa-mir-6079 hsa-mir-1909 hsa-mir-1302-11 hsa-mir-922 hsa-mir-548l hsa-mir-6869
hsa-mir-1236 hsa-mir-4482 hsa-mir-943 hsa-mir-627 hsa-mir-769 hsa-mir-3130-2 hsa-mir-597 hsa-mir-484 hsa-mir-6779 hsa-mir-6878 hsa-mir-4434 hsa-mir-6834 hsa-mir-1343 hsa-mir-3173 hsa-mir-4504 hsa-mir-4727 hsa-mir-5090 hsa-mir-6864 hsa-mir-664b hsa-mir-6742 hsa-mir-6855 hsa-mir-548an hsa-mir-609 hsa-mir-5695 hsa-mir-628
hsa-mir-3136 hsa-mir-4503 hsa-mir-6820 hsa-mir-6797 hsa-mir-7856 hsa-mir-6859-1 hsa-mir-4512 hsa-mir-6759 hsa-mir-5697 hsa-mir-301b hsa-mir-3614 hsa-mir-6865 hsa-mir-103a-2 hsa-mir-647 hsa-mir-6755 hsa-mir-5588 hsa-mir-3620 hsa-mir-5000 hsa-mir-4523 hsa-let-7d hsa-mir-6877 hsa-mir-4779 hsa-mir-6831 hsa-mir-1200 hsa-mir-5193
hsa-mir-4647 hsa-mir-6847 hsa-mir-2278 hsa-mir-643 hsa-mir-6739 hsa-mir-3137 hsa-mir-6502 hsa-mir-3658 hsa-mir-6839 hsa-mir-4762 hsa-mir-3939 hsa-mir-4534 hsa-mir-454 hsa-mir-3655 hsa-mir-7106 hsa-mir-6851 hsa-mir-6854 hsa-mir-4668 hsa-mir-3146 hsa-mir-1304 hsa-mir-3157 hsa-mir-648 hsa-mir-7108 hsa-mir-4453 hsa-mir-425
hsa-mir-762 hsa-mir-19a hsa-mir-1290 hsa-mir-4722 hsa-mir-548d-1 hsa-mir-32 hsa-mir-3163 hsa-mir-30e hsa-mir-5089 hsa-mir-937 hsa-mir-548al hsa-mir-548aw hsa-mir-4642 hsa-mir-4515 hsa-mir-1302-5 hsa-mir-581 hsa-mir-6802 hsa-mir-6790 hsa-mir-658 hsa-mir-617 hsa-mir-3611 hsa-mir-1226 hsa-mir-3677 hsa-mir-664a hsa-mir-4470
hsa-mir-544b hsa-mir-630 hsa-mir-6826 hsa-mir-4720 hsa-mir-671

Transcription factor: RBBP5 (RB binding protein 5, histone lysine methyltransferase complex subunit)
